plasma membrane (part 1 of 2)
Gallus gallus, Gene Ontology annotations

The membrane surrounding a cell that separates the cell from its external environment. It consists of a phospholipid bilayer and associated proteins.

Identifier: GO:0005886
Synonyms: cell membrane; cellular membrane; cytoplasmic membrane; plasmalemma
Parent terms: is a membrane; part of cell periphery
Child terms with annotated genes: cornified envelope (12); immunological synapse (25); phagocytic cup (15); external side of plasma membrane (255); cytoplasmic side of plasma membrane (106); lateral plasma membrane (40); extrinsic component of plasma membrane (70); leading edge membrane (103); growth cone membrane (8); sarcolemma (81); cell body membrane (10); tetraspanin-enriched microdomain (3); sperm plasma membrane (6); plasma membrane region (787); plasma membrane protein complex (407); apical plasma membrane urothelial plaque (1)
Aspect: cellular component
Further genes annotated only to more specific terms: 423
Evidence codes: EXP inferred from experiment; IBA biological aspect of ancestor; IDA direct assay; IEA electronic annotation; IMP mutant phenotype; ISA sequence alignment; ISO sequence orthology; ISS sequence or structural similarity; NAS non-traceable author statement; TAS traceable author statement

Genes annotated directly (98):
- ACTN2 (actinin alpha 2): colocalizes with, IEA | is active in, IBA
- ALCAM (activated leukocyte cell adhesion molecule): is active in, IBA | located in, EXP PMID:1608932; IDA PMID:1873027; IDA (exists during embryo development) PMID:1931049; EXP PMID:22421359; 2 more
- ARL6IP5 (ADP ribosylation factor like GTPase 6 interacting protein 5): is active in, IEA | located in, ISS; IEA
- RIC8A (RIC8 guanine nucleotide exchange factor A): is active in, IBA; IEA | located in, ISS
- TGFBR2 (transforming growth factor beta receptor 2): is active in, IBA | located in, ISS; IEA; ISA PMID:8167376
- ATVR1 (serine/threonine-protein kinase receptor): is active in, IBA | located in, IEA; ISA PMID:10885742
- TLN1 (talin 1): located in, IEA | is active in, IBA
- TRPV4 (transient receptor potential cation channel subfamily V member 4): is active in, ISS; IBA | located in, ISS; IEA
- BMPR1B (bone morphogenetic protein receptor type 1B): is active in, IBA | located in, TAS PMID:9442116; IEA; ISS
- SLC7A2 (solute carrier family 7 member 2): is active in, IBA | located in, IDA PMID:20399881; IEA; ISS
- CD28 (CD28 molecule): located in, IEA; ISS PMID:19013189
- ARF5 (ADP-ribosylation factor 5): is active in, IBA | located in, ISS
- GAP43 (growth associated protein 43): is active in, IBA | located in, EXP PMID:9813098; IEA
- ASIC1 (acid sensing ion channel subunit 1): is active in, IMP PMID:17882215; IBA | located in, EXP PMID:19641589; EXP PMID:24507937; IEA
- PALM (paralemmin): located in, IDA PMID:12874826; IEA; ISS; ISS PMID:9813098
- BCAR1 (BCAR1 scaffold protein, Cas family member): colocalizes with, IBA; IEA
- LAMP1 (lysosomal associated membrane protein 1): is active in, IBA | located in, IDA PMID:2871029; IDA PMID:3107839; IEA
- BVES (blood vessel epicardial substance): located in, IMP PMID:12815060; IEA; ISS
- TENM1 (teneurin transmembrane protein 1): is active in, IBA | located in, IDA PMID:15777793; IDA PMID:18366734; IEA; ISS
- PTPN1 (protein tyrosine phosphatase non-receptor type 1): colocalizes with, IEA; ISS
- CDHR1 (cadherin related family member 1): located in, IEA | is active in, IBA
- HSP90AA1 (heat shock protein 90 alpha family class A member 1): is active in, IBA | located in, IDA PMID:17522206
- ADD1 (adducin 1): colocalizes with, IEA | is active in, IBA | located in, IEA
- HRAS (HRas proto-oncogene, GTPase): is active in, IBA | located in, IEA | part of, IEA
- WNT3A (Wnt family member 3A): located in, NAS PMID:18037380
- HSPB1 (heat shock protein family B (small) member 1): located in, IEA; ISS PMID:15135047
- MYH9 (myosin, heavy chain 9, non-muscle): located in, IEA; ISS PMID:1912569
- RDX (radixin): colocalizes with, IEA | is active in, IBA | located in, IEA
- LOC423176 (astacin like metalloendopeptidase 1): located in, IEA; ISS; ISS PMID:22206759
- SLC16A3 (solute carrier family 16 member 3): is active in, IBA; IEA | located in, ISS; IEA
- MYD88 (MYD88 innate immune signal transduction adaptor): is active in, IBA; IEA | located in, TAS
- RAPGEF3 (Rap guanine nucleotide exchange factor 3): colocalizes with, IEA | is active in, IBA
- VCL (vinculin): is active in, IBA | located in, EXP PMID:20584916; IDA (part of gizzard smooth muscle) PMID:6799520; ISS; IEA
- CASS4 (Cas scaffolding protein family member 4): colocalizes with, IBA
- ACTB (actin, beta): located in, IDA (part of gizzard smooth muscle) PMID:8006065; ISS
- CAPZA1 (capping actin protein of muscle Z-line alpha subunit 1): located in, IDA PMID:10741420
- TLR2A (toll like receptor 2A): is active in, IBA | located in, TAS
- NRCAM (neuronal cell adhesion molecule): located in, IDA PMID:1527169; IDA PMID:7490283; TAS; IEA | is active in, IBA
- RAMP3 (receptor activity modifying protein 3): colocalizes with, IEA | located in, IEA
- CDH2 (cadherin 2): located in, EXP PMID:1638632; IDA (part of neuroplacodal cell) PMID:19934013; IDA (part of neuroplacodal cell; part of external ectoderm) PMID:24882712; EXP PMID:2831236; 2 more
- RAB10 (RAB10, member RAS oncogene family): colocalizes with, IEA; ISS
- LCK (LCK proto-oncogene, Src family tyrosine kinase): colocalizes with, IEA | is active in, IBA | located in, IEA; ISS
- ANXA2 (annexin A2): is active in, IBA | located in, IDA PMID:26221766
- GNAI1 (G protein subunit alpha i1): is active in, IEA | located in, IEA; ISS
- PRLR (prolactin receptor): located in, TAS PMID:8902221; IEA
- EGFR (epidermal growth factor receptor): is active in, IBA | located in, EXP PMID:3260329; IEA
- RECK (reversion inducing cysteine rich protein with kazal motifs): is active in, IBA | located in, EXP PMID:23329048; ISS; IEA
- NGFR (nerve growth factor receptor): is active in, IBA | located in, IDA PMID:11559852; IEA; ISS
- AGRN (agrin): located in, EXP PMID:11161480; IDA (part of neuron projection; part of retinal ganglion cell) PMID:19139104; IEA | is active in, IBA
- NTRK2 (neurotrophic receptor tyrosine kinase 2): is active in, IBA | located in, EXP PMID:8287802; EXP PMID:8670834; IEA; ISS
- CDH7 (cadherin 7): located in, IDA (part of migratory neural crest cell) PMID:24882712; IEA
- CTNNA2 (catenin alpha 2): located in, EXP PMID:1638632; IDA (part of migratory neural crest cell) PMID:24882712; IEA
- SLC11A1 (solute carrier family 11 member 1): is active in, IBA | located in, IDA PMID:17932044; IMP PMID:17932044
- APC (APC, WNT signaling pathway regulator): colocalizes with, IEA | located in, IEA
- EPHA5 (EPH receptor A5): is active in, IBA; ISS | located in, IEA; ISS
- LHCGR (luteinizing hormone/choriogonadotropin receptor): is active in, IBA | located in, EXP PMID:9545511; ISS; IEA
- EMP2 (epithelial membrane protein 2): colocalizes with, IEA | is active in, IBA | located in, IEA
- TFRC (transferrin receptor): located in, IDA (part of neuron projection; part of retinal ganglion cell) PMID:19139104; IEA; ISS
- CNTN2 (contactin 2): located in, TAS; IEA | is active in, IBA
- TGM2 (transglutaminase 2): located in, IEA; ISS | part of, IEA
- NEDD9 (neural precursor cell expressed, developmentally down-regulated 9): colocalizes with, IBA
- TLCD1 (TLC domain containing 1): is active in, IBA | located in, EXP PMID:23673622; IEA
- P2RY1 (purinergic receptor P2Y1): is active in, IBA | located in, EXP PMID:8508924; ISS; IEA
- CHRNA7 (cholinergic receptor nicotinic alpha 7 subunit): is active in, IBA | located in, ISS; IEA; ISS PMID:8145738
- TMEM182 (transmembrane protein 182): located in, EXP PMID:34427057; IEA
- NRP1 (neuropilin 1): is active in, IBA | located in, IDA PMID:7601310; IEA; ISS
- SRC (SRC proto-oncogene, non-receptor tyrosine kinase): is active in, IBA | located in, IDA PMID:1378446; IDA PMID:8325872; IEA
- BMPR1A (bone morphogenetic protein receptor type 1A): is active in, IBA | located in, TAS PMID:9442116; IEA
- CORO1B (coronin 1B): is active in, IBA | part of, IEA
- ACVR2A (activin A receptor type 2A): is active in, ISS; IBA | located in, ISS; IEA
- ZP3 (zona pellucida sperm-binding protein 3): located in, EXP PMID:10103002; IEA
- MDGA1 (MAM domain containing glycosylphosphatidylinositol anchor 1): is active in, IBA | located in, IDA PMID:16782075; IEA
- SLC26A5 (solute carrier family 26 member 5): is active in, IBA | located in, EXP PMID:17442754; IEA
- PTPRS (protein tyrosine phosphatase, receptor type S): located in, IDA PMID:17178832; TAS; IEA; ISS
- ANXA1 (annexin A1): is active in, IBA | located in, IEA; ISS | part of, IEA
- ITGB1 (integrin subunit beta 1): located in, TAS; IEA; ISS
- PTK2 (protein tyrosine kinase 2): located in, IEA | is active in, IBA
- CDH11 (cadherin 11): located in, IDA PMID:17562872; IEA
- SLC2A1 (solute carrier family 2 member 1): is active in, IBA | located in, IDA PMID:25957687; TAS; IEA; ISS
- KRT24 (keratin 24): part of, IEA
- CHRM2 (cholinergic receptor muscarinic 2): is active in, IBA | located in, EXP PMID:1840593; IEA; ISS
- CHRNA3 (cholinergic receptor nicotinic alpha 3 subunit): is active in, IBA; IEA | located in, ISS; IEA
- CTTN (cortactin): is active in, IBA | located in, EXP PMID:1922035; IEA
- VDR (vitamin D (1,25- dihydroxyvitamin D3) receptor): located in, TAS PMID:15272054
- BSG (basigin): is active in, IBA | located in, EXP PMID:2357963; IDA PMID:25957687; ISS; IEA
- AFAP1 (actin filament associated protein 1): is active in, IEA | located in, IDA PMID:10741420
- TENM2 (teneurin transmembrane protein 2): is active in, IBA | located in, IDA PMID:10588872; IDA PMID:12783990; IEA
- LMBRD1 (LMBR1 domain containing 1): located in, IEA; ISS | part of, ISS
- MINPP1 (multiple inositol-polyphosphate phosphatase 1): is active in, IEA; ISS | located in, IEA; ISS
- ORAI1 (ORAI calcium release-activated calcium modulator 1): is active in, IEA | located in, IEA; ISS
- GJA8 (gap junction protein alpha 8): located in, EXP PMID:8049527; IEA; ISS
- PTCH1 (patched 1): is active in, IBA | located in, NAS PMID:8620849; IEA
- TPM1 (tropomyosin 1): located in, IDA PMID:10741420
- FN1 (fibronectin 1): located in, IDA PMID:7014292
- EFNA5 (ephrin A5): is active in, IBA; IEA; ISS | located in, IEA
- ENTPD8 (ectonucleoside triphosphate diphosphohydrolase 8): is active in, IBA | located in, EXP PMID:11985621; IEA
- FZD4 (frizzled class receptor 4): is active in, IBA | located in, ISS; IEA; ISO PMID:11044615
- TMEM63B (transmembrane protein 63B): is active in, ISS; IBA | located in, ISS; IEA

Genes annotated directly: is active in, IBA | located in, IEA (1189):
SKAP1, LOC107049066, PIGR, SLA2, A0A8V0X282, ADGRD1, HOMER1, SLC31A1, KCNK17, SLC7A5, CYTH1, PCDH20, SLC51A, FZD5, KCNT2, GRM5, SUSD3, TMC7, AMER3, ATP8B1, LOC107049210, SEMA6B, STOML1, TIRAP, A0A8V0X809,
SLC9A6, LOC428119, A0A8V0X869, LOC121112398, CD81, A0A8V0XBP1, LGR5, A0A8V0X887, CLDN5, CDC42EP2, A0A8V0X5R0, A0A8V0X2T0, RIT1, SLC1A3, FYB2, A0A8V0X2H5, VANGL2, TLN2, TLR4, CD38, A0A8V0X8I1, STX3, PAQR7, LOC121112380, A0A8V0X8D1,
PKD1, A0A8V0XAS7, EHD3, CD151, KREMEN1, LOC428816, GRIK3, MINAR1, A0A8V0X4W0, RAPGEF6, MPP3, LOC100858925, SIGLEC15, PCDH11X, SYT4, HRH4, SLC38A6, EFNA2, RHAG, IFNAR1, A0A8V0XCZ3, ABCG1, SCN4B, A0A8V0XCU4, RHCG,
GIPR, CLDN20, RAPH1, CNNM2, LOC101751878, A0A8V0X582, MCOLN1, EPHA8, RXFP2, A0A8V0XCG6, KCNJ1, GPR37, GPR18, A0A8V0XB84, LOC415616, TSHR, LOC427948, A0A8V0XCA4, LOC100859022, SLC5A7, ANKH, LOC112530880, A0A8V0XB13, TBC1D24, ABCC3,
ADGRB2, A0A8V0X5B8, LRIG2, ATP10D, A0A8V0XAB7, SLC2A11, A0A8V0Y9A2, LOC121112323, P2RY14, EHD4, BST1, ARL4C, A0A8V0X2F5, MICALL1, A0A8V0X961, RNF34, ADGRF5, CYSLTR1, ADD3, GPR21, ATP8A1, IL1RL2, A0A8V0XCU2, TCIRG1, KCNJ11,
CYTH4, S1PR2, RHOV, DIRAS2, RHOQ, GPR87, MICALL2, KCNJ16, SLC9A5, FAT3, LOC121108003, LOC121112730, STRA6, TSPAN4, LYPD2, KCNK13, LOC121107666, QRFPR, ENPP6, OTOP2, LOC429721, A0A8V0X770, ENTPD8L1, MCHR1, ENTPD3,
P2RY6, SLC28A3, A0A8V0X8F7, SCUBE3, CD72L1, RHOH, A0A8V0XAE9, ITM2A, KCNK9, SLC41A3, NPY4R2, PAG1, A0A8V0Y9I1, A0A8V0XAP7, HCRTR2, EDNRB2, FFAR4, A0A8V0XC86, A0A8V0YJ50, LOC101747873, CNKSR2, SNX4, MYO6, A0A8V0X226, A0A8V0XCQ7,
INPP5J, SH2B1, TRPV6, A0A8V0X726, SLC19A1, TMEM27, NPHS2, LOC422276, ACKR3, GPR85, CLDN10, A0A8V0XCI2, LOC770277, NEO1, SLC7A3, BRAF, ADGRG3, EPB41L3, LOC112530888, ROS1, A0A8V0XK43, A0A8V0X9S8, A0A8V0X203, A0A8V1ABB1, GUCY2C,
ATP11C, LOC107049991, PLEKHA2, SLC9A7, LY6CLEL, LDLRAD3, TRPC6, A0A8V0XAZ1, A0A8V0X0S9, PKP1, TP53TG5, ADGRG6, DNM1, AGTR2, A0A8V0X0L0, A0A8V0X8S2, SYTL4, ARRDC2, LOC100857541, CD63, A0A8V0X554, MFSD2B, LOC422177, OTOP1, FZD8,
IL17REL, TJP2, OLFR6, NMUR2, SIDT2, PLEKHA1, FCHSD2, A0A8V0X595, A0A8V0YHX4, UTS2R, RHOU, ITPR2, EFNB1, ADORA3, COR1, A0A8V0X6V2, OR5AP2, A0A8V0ZSH6, PLPP2, LOC121112379, APBB1IP, RTN4R, P2RY2, A0A8V0X287, SYTL2,
RAP2A, UNC5B, LOC101748987, ADCY7, PLXNA4, A0A8V0Z6Z5, ADRA1B, RTN4RL1, PAQR8, A0A8V0XAF5, DRD4, A0A1D5PL70, SLC2A11L1, EPHA1, MRC5, SHC1, ITM2C, BACE2, LTK, NF2, A0A8V0X303, SLC41A1, NEURL1, TSPAN2, TTYH3,
CRTAM, HTR1F, LOC121107989, SLC9A9, ADRA1D, EMP1, A0A8V0ZHB8, P2RX4, MC5R, A0A8V0XAA0, ADRB1, SLC38A1, LOC121107780, GPNMB, SLC27A2, CLDN11, HTR1D, STEAP4, DOCK4, BMX, EGF, TMC5, LSAMP, CLDN25, LOC100858457,
ADCY1, RALGPS2, A0A8V0X847, A0A8V0WZF8, COR2, GABRG1, A0A8V0X875, AQP5, AQP3, CD2AP, EZR, EPHA6, SLC24A3, A0A8V0XFX9, ERBB2, BRS3, GPRC5C, ATP7A, EHBP1, KCNK7, CDC50A, KCTD7, TXK, A0A8V0XCE0, PLXNA2,
ATRN, VIPR1, MARK3, GRAMD1B, MLC1, MARCKS, OPN4, ADCY6, HTR1E, GRIN2B, SLC16A12, OPCML, SLC26A3, STEAP2, A0A8V0X6A6, E1BVU0, AOC1, S1PR1, ADRA2A, P2RY13, AXL, ADCY3, GPR83L, A0A8V0X979, A0A8V0X4Y6,
LGR4, GABRA5, PCDH1, LOC112530804, ANKRD13D, CERK, KIRREL3, CPNE1, PCDH19, RHOJ, EPHA7, DDR1, CBARP, OPRK1, GPR37L1, SLC7A7, VASP, LPAR2, FLT4, PROKR1, CLDN2, OXGR1, TNFRSF25, LOC112533554, ATP2B2,
SYTL2L, MELTF, RHBG, ASIC4, SYTL1, THSD7B, ADGRL3, A0A8V0Y8D1, IL17RA, GABRE, PTPRR, ANKS4B, GLRA3, RAP1B, TRPV1, GLRB, CADNL, LOC429798, DCBLD2, KCNN3, DGKD, LOC121107853, CDC42EP1, KDR, SUCNR1,
HBEGF, TNFRSF10B, LOC422147, CD47, SLC44A1, PCDH12, SLC7A4, A0A8V0X0G8, COR9, LOC112533538, PIK3C2A, DLL1, KCNK2, KCNK10, NOTCH1, LOC124416959, ECSCR, GPR52, CD82, SYT13, ECE1, TM7SF3, ADCY8, THT2L, GRB2,
NTSR1, A0A8V0X5P0, CD9, TRPM1, TTC7A, A0A8V0X8J4, SLC39A11, A0A8V0X3A8, SLC28A2, ADORA2B, LRP12, ATP9A, LOC121108026, TMEM63A, GPR62, PANX3, TMPRSS6, RXFP1, BEST1, LOC121106936, ABCC6, A0A8V0XB75, DGKZ, A0A8V0X5D3, CRB1,
LOC100858944, LOC107051909, NOS1, UTRN, NECTIN3, LOC768958, MTNR1B, CMKLR1, CARMIL1, TEK, PCDH17, SLC27A1, CLTB, HRH3, FRMPD1, A0A8V0Y7P1, DGKI, GPR75, HOMER2, A0A8V0Z5M2, LOC100858256, PLSCR1, A0A8V0XDY8, LOC417291, A0A8V0XAD4,
A0A8V0X2Q0, RAC1, PKP3, CHRNA6, VAV3, TMC1, A0A8V0Y4J3, GPR65, A0A8V0X2M6, A0A8V0X7R5, A0A8V0X3U3, A0A8V1ABB4, TRPC5, PTPRO, GPR12, GRIK1, ATP10A, LOC121107979, SLC1A1, A0A8V0XAA7, ABCC8, UTS2RL1, SLC43A2, A0A8V0X9R0, ADAM10,
GSG1L, ARHGEF39, LOC121108045, SLC6A9, ADD2, ANO3, NOX1, A0A8V0X3J1, GPR17, MERTK, BAIAP2, TMC2, LOC107051846, ABCC2, DUSP15, BMPR2, A0A8V0XDJ3, OLFR3A, KCNJ13, STXBP5L, ATP8B2, OSBPL7, SLC35G1, ABCG5, MYO1C,
TRPC4, A0A8V0ZRX3, SLC10A1, LOC121107965, SLC19A3, NF2L, KIT, EDA2R, ATP2B4, SLC6A6, STOM, SLC22A5, ALPI, PRMT1, SLC9A3, LOC428525, LOC430746, STAU1, LOC121106487, LOC121108041, JPH2, LOC121112397, RAB3A, LOC107056257, SORBS1,
KCNK16, SYT11, ITPR3, MST1R, A0A8V0X3C6, A0A8V0XCF9, CD72, CLDN34, TRDN, SLC8A2, A0A8V0XAH7, TF, TM2D1, LAT2, ARRDC3, TIE1, PCDH9, ZNRF3, RHOC, KCNK18, SEMA4B, LRRC70, A0A8V0XG61, TMC3, RLTPR,
ABCG4, A0A8V0X949, ENPP7, A0A8V0XD31, A0A8V0ZXX8, LOC121112761, LOC121106708, SLC4A7, ADGRA2, TRPM2, CNTN4, EPHB6, SUSD2, OTOP3, A0A8V0X659, GPIHBP1, PLPPR4, A0A8V0XN35, TMC6, SPRED1, ADAP1, LOC776507, A0A8V0XAQ8, PSTPIP1, LANCL2,
VEZT, CPNE7, MRGPRH, OR5I1, ATP11A, SGMS2, CD93, SLC26A8, LOC378902, ANO8, EPB41, A0A8V0X7J4, AQP10, GPR182, LOC121107948, A0A8V0YDX3, SLC30A8, A0A8V0X516, SXPH, A0A8V0XBD8, LOC121112771, BACE1, ADRA2B, FAT4, PLPPR5,
SCARB2, ANO10, EPB41L2, ENPEP, A0A8V0YTP2, C1QTNF5, ZDHHC5, SHKBP1, A0A8V0XBT8, SLC22A3, APP, LMBR1L, DSP, ARL4A, AVPR1B, ACHE, LOC112530854, GRIN2C, MYO1B, A0A8V0XEU6, GPR160, JAM2, LAG3, LOC121107931, KSR2,
AMER1, FGFR2, RAB23, A0A8V0YHH6, LPAR6, MPP1, GPR27, KCNK3, TSPAN15L, SORBS2, JPH1, GRIN1, PCDH15, ANO4, SLC6A18, FYB1, CSF1R, PANX2, LOC121108021, TAS1R3, LOC416197, A0A8V1A3E0, TMPRSS11F, SLC4A2, PRTG,
A0A8V0X261, A0A8V0X312, SLC6A2, A0A8V0XDM0, LOC112530840, CDC42SE1, STIM2, CALHM1, FNBP1L, A0A8V0XBQ6, CDHR2, ANK1, INSR, NTRK3, FGFR4, CRHR2, ATP12A, A0A8V0XC99, A0A8V0X6M6, GRM7, GPRC5B, SLC48A1, A0A8V0XEE3, ACVR1B, ARVCF,
SLC7A13, A0A8V0XCS6, NKAIN1, FZD3, FER, CNNM4, EPS15L1, CLCA2, NCSTN, CASK, LRTM2, CHRND, ADIPOR1, CLDN19, TMPRSS11D, GPA33, LOC107056693, BAIAP2L1, OR9Q1, CLDN16, TSPAN15, YES1, A0A8V0X7W4, C2CD5, SLC20A1,
P2RX7, GALR1L, A0A8V0YYA8, A0A8V0X5V2, CLTA, A0A8V0XBN6, NPR2, A0A8V0X5J0, CARD11, BCR, MRC4, SLC6A13, KCNH8, LOC100859848, GRASP, A0A8V0XC55, A0A8V1AG29, A0A8V0X4V3, TRABD2B, INPP5K, GPC3, CFTR, JAM3, DGKA, DD1CR,
DAPP1, GPR61, CD44, A0A8V0X3E5, ENAH, NPY2R, A0A8V0X5S6, VEPH1, TJP1, IL33R, DUSP22, LOC419080, ZAP70, HCLS1, RTN4RL2, ENPP1, MC4R, A0A8V0XAK9, BDKRB1, UNC5A, CA4, P2RX6, FZD2, PREX2, SLC7A10,
CNRIP1, RASGRP1, LOC121108014, DTNA, A0A8V0X9B9, PCDH8, MMP16, LOC121108000, LOC121112377, A0A8V0ZIJ3, PACSIN3, A0A8V0X2C2, OR5AS1, LAMP5, SLC39A8, GPR141, MSN, LOC107053766, ARC, REPS1, CPNE3, PRRG4, ROBO1, LOC121112367, TMEM198,
ANO1, RGS14, LRPAP1, SCUBE1, LGR6, RAB3C, SSTR3, A0A8V0XB25, MFSD6, TJP3, SLC2A5, CLCN1, SEMA6D, LOC112530829, A0A3Q2TX29, SLC39A6, PIK3C2B, A0A8V0XCH8, OR52L1, CYSLTR2, LOC101748451, ADGRB3, GRAMD1C, A0A8V0XFA8, ELAPOR1,
PTEN, A0A8V0X3H0, IL17RC, NRN1, FLT1, PRNP, PLXNB3, EPHA2, SLC6A15, SLC10A4, ADAMDEC1, LOC427973, OR10A7, FGR, GPR50, SLC19A2, A0A8V0Y969, PRSS12, LOC428277, A0A8V0X5W8, LPAR4, KCNH1, SLC26A4, CLCNKB, A0A8V0XBE3,
OR4S2, PRAM1, GDE1, ANKRD27, OPRL1, GPR1, STEAP1, S1PR4, DGKB, XPR1, A0A8V0X5E3, A0A8V0X6W6, MC3R, A0A8V0X403, A0A8V0XEL1, LOC768760, DAGLB, A0A1L1RLD5, CALHM3, GRID2, COR8, FGFR3, EPCAM, OPRD1, SLC26A11,
NRN1L, NTM, BEST3, GPER1, GSG1L2, A0A8V0X4H2, RFFL, LRIG1, DIRAS1, TMEM63C, PKP2, RNF43, CA15L, GRIN3A, LOC100859173, CORIN, A0A8V0YC15, A0A8V0YTN5, CD34, PCDH7, CNGA1, LRRC8A, MEGF10, LOC422929, IYD,
RAP2B, CDC42EP3, PCDH18, FAP, A0A8V0XBG0, AQP11, SEMA6A, CHRNG, RAPSN, LOC101751605, NOX3, STX19, A0A8V0X5S2, ARHGAP17, ROBO4, LOC121113271, CHRM5, HCK, MRC3, ARRDC4, SLC5A5, PLPPR1, ANKRD13A, VASN, SLC5A12,
SLC39A3, SDCBP2, OR14J1L67, SLC5A1, DPP10, SLC2A11L4, DOCK5, CTNND1, IFNAR2, LOC121112401, A0A8V0WZT1, SPTBN1, NMUR1, OPN5, A0A8V0YEJ4, A0A8V0XAT6, RET, LOC101751669, SLC7A6, PIP5K1A, BEST4, THSD7A, LOC100858353, NPBWR2, PLXND1,
LOC121112396, PXK, PTCH2, PLA2R1, FOLH1, DMTN, RALA, SLC39A10, LOC427545, GLRA1, A0A8V0Y4Q0, TBXA2R, FAT2, P2RX5, TSPAN1, A0A8V0X3I9, FGFRL1, KIAA0319, LACAAT2L, ITSN1, F2RL3, LOC428421, LY6EL, A0A8V0X3J4, GPR149,
LOC121107978, TNFRSF21, KRIT1, ANO9, LOC107053361, NALCN, KBP, A0A8V0X4Z3, RAP1GAP2, AQP2, TAS1R1, LOC121112765, LOC121107933, A0A8V0X7A2, A0A8V0X661, SCARA5, A0A8V0X2A0, SLC4A10, A0A8V0X0K4, LOC107056251, XKR4, SLC26A6, SSTR5, ADORA2A, AFDN,
GABRQ, KCNH2, LOC121108709, LRRC19, A0A8V0XDG1, ROR1, SLC27A6, LOC121108048, CLDN12, A0A8V0XBJ7, A0A8V0X9Y0, LOC121107983, DGKH, GRM8, RHOD, DPEP1, ELMO1, ALPIL, PDGFRB, SLC20A2, EDNRB, TAAR2, LOC121112410, TNK2, Q90610,
SLC29A4, GPR22, RHCE, GABRR1, SLC2A9, A0A8V0XEE9, TEC, TRPV2, A0A8V0XBN1, MFSD2A, TMEM131L, TRPC7, KIRREL1, LOC121107999, SLC11A2, LRRC8D, A0A8V0X4Z5, P2RY4, SLC4A8, ADORA1, A0A8V0X9I8, A0A8V0XB02, IGF1R, PANX1, LINGO1,
LOC769554, A0A8V0X6V7, A0A8V0XEG9, OR52B2, CNTN6, LOC121106719, CELSR2, RGR, OXTR, A0A8V0XCM9, ASAP2, A0A8V0XF47, OXGR1L, EEPD1, CHRM4, LOC121108017, FRMD6, F2RL2, PHEX, PI4K2A, MPZL1, LIN7C, CADM1, LOC101750739, EXOC1,
A0A8V0XCX6, ADCY5, AMBP, VEGFRKDRL, SLC22A7, ADAP2, LOC421195, P2RX2, A0A8V0Y0H8, PTK2B, GNRHR, A0A8V0XDH8, ATP6V0A1, MTNR1A, SLC6A4, SLC16A7, GPR34, LOC121107996, STX1A, ATP6V0A2, LOC121112390, AQP7, A0A8V0XNW2, A0A8V0XC75, LOC101750836,
NPBWR1, EPS15, OR51M1, LRRK2, CA9, TRPC3, ADCY2, OR8U1, GPR55, GRM4, TRPV3, SLC7A1, P2RY12, SLC14A2, HSP90AB1, PTAFR, LOC121106854, SLC13A5, LOC107051813, LOC107049037, OR52R1, STYK1, P2RX3, CLDN9, PCDH10,
RASL10A, OR1052, IL22RA1, SLC24A4, SLC1A2, UNC5D, LYVE1, DDR2, A0A8V0Z084, SLC7A11, SDCBP, GHRHR, DDO, ATP6V0A4, SLITRK6, A0A8V0YMH8, GRM1, AQP1, A0A8V0X9A2, NPC1, LOC769317, A0A8V0YHQ9, GPR15, KCNK12, LOC124416961,
CD72L2, MPP5, NPTN, A0A8V0Y963, PIEZO2, DLL4, A0A8V0XDP5, A0A8V1A8S3, ATP8A2, LOC121112382, ANTXR2, TMEM204, A0A8V0YRI6, ENTPD1, SLC4A3, DGKK, PACSIN1, SKAP2, SLC30A4, GRB14, LOC771308, MMP24, PTK7, DRP2, LOC101749694,
SLC30A2, A0A8V0X8L7, ANO6, ABHD17A, GPR20, AQP4, EPHA10, CALCR, OSBPL6, RAB35, CLDN23, ANKRD13B, GRIN3B, ALK

Genes annotated directly: is active in, IBA; IEA | located in, IEA (54):
ADAM17, ADCYAP1R1, ADGRG1, ASIC2, C3AR1, CASR, CBL, CCKBR, CNR2, DRD2, EFR3B, ERBB3, ERBB4, GCGR, GDPD2, GDPD5, GHSR, GPR171, GPR19, GPRC6A, GRM2, GRM3, HRH1, HTR4, HTR5A
